Organism: Homo sapiens
Source: DSigDB
Evidence: PubChem bioassay activity

Targets (2):
- AHR (aryl hydrocarbon receptor): AhR Potency (uM) 0.0266032 uM; Potency 0.0298 uM
- AR (androgen receptor): Potency 1.1883 uM

Compound: Febuxostat
